Organism: Homo sapiens
Source: Harmonizome dataset GO Biological Process Annotations 2023
Set type: biological process
Association: gene-biological process associations from curated gene annotations
Measurement: association by literature curation

Genes (19):
BAK1 BNIP3 ARHGAP11B THEM4 SLC25A4 SLC25A31 BCL2L1 TMEM102 NAIF1 CAMK2A ALKBH7 SLC25A5 HEBP2 BCL2 PPIF PMAIP1 MUL1 SPG7 BAD

Gene set: regulation of mitochondrial membrane permeability
Any process that modulates the frequency, rate or extent of the passage or uptake of molecules by the mitochondrial membrane. (Gene Ontology, GO_0046902)
Link: http://amigo.geneontology.org/amigo/term/GO_0046902
